Organism: Homo sapiens
Source: Human Reference Atlas ASCT+B tables
Organ: allen brain
References: Siletti, Kimberly et al. 2022. "Transcriptomic diversity of cell types across the adult human brain." bioRxiv. https://doi.org/10.1101/2022.10.12.511898; https://doi.org/10.1101/2022.10.12.511898

Gene markers (3):
- AC004538.3
- GABRQ (gamma-aminobutyric acid type A receptor subunit theta)
- ITGA4 (integrin subunit alpha 4)

Cell type: CA13_187, allen brain
Located in: hippocampal gyrus (formation)
